GO term: glucuronokinase activity
Species: Xenopus tropicalis
Database: Gene Ontology annotations
Description: Catalysis of the reaction: D-glucuronate + ATP = 1-phospho-alpha-D-glucuronate + ADP + 2 H+.
Identifier: GO:0047940
Parent terms: is a kinase activity; is a phosphotransferase activity, alcohol group as acceptor
Aspect: molecular function
Evidence codes: IBA biological aspect of ancestor

Genes annotated directly (1):
- XB5896631 (glucuronokinase 1): enables, IBA
